flagellated sperm motility
Sus scrofa, Gene Ontology annotations

The directed, self-propelled movement of a cilium (aka flagellum) that contributes to the movement of a flagellated sperm.

Identifier: GO:0030317
Synonyms: flagellated sperm movement; sperm flagellum movement; sperm flagellum movement involved in flagellated sperm motility; sperm flagellum movement involved in flagellated sperm movement
Parent terms: is a cilium-dependent cell motility; is a cilium movement involved in cell motility; is a sperm motility
Child terms with annotated genes: sperm flagellum assembly (36)
Aspect: biological process
Evidence codes: IBA biological aspect of ancestor; IDA direct assay; IEA electronic annotation; ISS sequence or structural similarity

Genes annotated directly (10):
- CATSPER1 (cation channel sperm associated 1): involved in, IEA; IBA
- CATSPER2 (cation channel sperm associated 2): involved in, IEA; IBA
- CATSPERZ (catsper channel auxiliary subunit zeta): involved in, IEA; IBA
- CFAP45 (cilia and flagella associated protein 45): involved in, ISS
- CFAP52 (cilia and flagella associated protein 52): involved in, ISS; IEA
- ENKUR (enkurin, TRPC channel interacting protein): involved in, ISS; IEA
- LDHC (lactate dehydrogenase C): acts upstream of or within, ISS
- RLN2 (relaxin 2): involved in, IDA PMID:16926527
- SORD (sorbitol dehydrogenase): involved in, IEA; ISS
- TNP1 (transition protein 1): involved in, ISS; IEA

Genes annotated directly: involved in, IEA (58):
- AKAP4 (A-kinase anchoring protein 4)
- ARMC12 (armadillo repeat containing 12)
- ATP1A4 (ATPase Na+/K+ transporting subunit alpha 4)
- ATP2B4 (ATPase plasma membrane Ca2+ transporting 4)
- BBOF1 (basal body orientation factor 1)
- CATSPER4 (cation channel sperm associated 4)
- CEP78 (centrosomal protein 78)
- CFAP107 (cilia and flagella associated protein 107)
- CFAP141 (cilia and flagella associated protein 141)
- CFAP161 (cilia and flagella associated protein 161)
- CFAP20 (cilia and flagella associated protein 20)
- CFAP210 (cilia and flagella associated protein 210)
- CFAP276 (cilia and flagella associated protein 276)
- CFAP43 (cilia and flagella associated protein 43)
- CFAP44 (cilia and flagella associated protein 44)
- CFAP58 (cilia and flagella associated protein 58)
- CFAP65 (cilia and flagella associated protein 65)
- CFAP77 (cilia and flagella associated protein 77)
- CFAP90 (cilia and flagella associated protein 90)
- CFAP95 (cilia and flagella associated protein 95)
- CIMAP1A (ciliary microtubule associated protein 1A)
- CIMIP2A (ciliary microtubule inner protein 2A)
- CIMIP2C (ciliary microtubule inner protein 2C)
- DDX4 (DEAD-box helicase 4)
- DNAAF11 (dynein axonemal assembly factor 11)
- DRC5 (dynein regulatory complex subunit 5)
- EFHC2 (EF-hand domain containing 2)
- F1SMB6
- FAM170A (family with sequence similarity 170 member A)
- GK2 (glycerol kinase 2)
- HOATZ (HOATZ cilia and flagella associated protein)
- ING2 (inhibitor of growth family member 2)
- LRRC23 (leucine rich repeat containing 23)
- MNS1 (meiosis specific nuclear structural 1)
- NME7 (NME/NM23 family member 7)
- PACRG (parkin coregulated)
- PFN4 (profilin family member 4)
- PIERCE2 (piercer of microtubule wall 2)
- RIBC1 (RIB43A domain with coiled-coils 1)
- RIBC2 (RIB43A domain with coiled-coils 2)
- SLC22A16 (solute carrier family 22 member 16)
- SLC9B2 (solute carrier family 9 member B2)
- SPACA9 (sperm acrosome associated 9)
- SPMIP6 (sperm microtubule inner protein 6)
- SPMIP8 (sperm microtubule inner protein 8)
- SPMIP9 (sperm microtubule inner protein 9)
- TBC1D21 (TBC1 domain family member 21)
- TEKT1 (tektin 1)
- TEKT2 (tektin 2)
- TEKT3 (tektin 3)
- TEKT4 (tektin 4)
- TEKT5 (tektin 5)
- TEKTIP1 (tektin bundle interacting protein 1)
- TEKTL1 (tektin like 1)
- TMEM217 (transmembrane protein 217)
- TSSK4 (testis specific serine kinase 4)
- TSSK6 (testis specific serine kinase 6)
- ZMYND12 (zinc finger MYND-type containing 12)

Genes annotated directly: involved in, IBA; IEA (11):
TTLL8, SPMIP10, EFHB, DNAH1, DNAAF6, DRC7, TTC21A, EFCAB9, IQUB, TTLL3, CABS1

Genes annotated directly: involved in, IBA (12):
CATSPER3, CATSPERD, CATSPERE, DNAAF5, DRC4, NME8, QRICH2, ROPN1, ROPN1L, SPAG8, TMEM232, TXNDC2

Further genes annotated to more specific terms (22):
MEIG1, DNAH3, IFT81, RSPH6A, SPEF2, CFAP54, TTLL1, DZIP1, TPGS1, DNALI1, CFAP206, DRC9, CEP131, CFAP97D1, TTLL5, DNAH12, CFAP61, LRRC46, CCDC146, CCDC181, VDAC3, CFAP157
